# ligand-gated monoatomic ion channel activity

Organism: Arabidopsis thaliana
Source: Gene Ontology annotations
Aspect: molecular function
Evidence codes: IBA biological aspect of ancestor; IDA direct assay; IEA electronic annotation

Enables the transmembrane transfer of an ion by a channel that opens when a specific ligand has been bound by the channel complex or one of its constituent parts.

Genes annotated directly (1):
- GLR3.4 (glutamate receptor 3.4): enables, IDA PMID:22447719; IEA; IBA

Genes annotated directly: enables, IEA; IBA (19):
GLR2.6, GLUR2, GLR2.2, GLR2.3, GLR2.9, GLR3.5, GLR2.5, GLR5, GLR2.7, GLR2.8, GLR2.1, GLR3.3, GLR1.3, GLR1.1, ATGLR1.2, GLR1.4, GLR2.4, GLR2, GLR3.6

Further genes annotated to more specific terms (28):
- AT1G10090 (Early-responsive to dehydration stress protein (ERD4))
- AT1G11960 (ERD (early-responsive to dehydration stress) family protein)
- AT1G32090 (early-responsive to dehydration stress protein (ERD4))
- AT1G62320 (ERD (early-responsive to dehydration stress) family protein)
- AT1G69450 (Early-responsive to dehydration stress protein (ERD4))
- AT3G21620 (ERD (early-responsive to dehydration stress) family protein)
- AT3G54510 (Early-responsive to dehydration stress protein (ERD4))
- AT4G02900 (ERD (early-responsive to dehydration stress) family protein)
- AT4G04340 (ERD (early-responsive to dehydration stress) family protein)
- AT4G15430 (ERD (early-responsive to dehydration stress) family protein)
- AT4G22120 (ERD (early-responsive to dehydration stress) family protein)
- AT4G35870 (early-responsive to dehydration stress protein (ERD4))
- CNGC1 (cyclic nucleotide gated channel 1)
- CNGC19 (cyclic nucleotide gated channel 19)
- CNGC5 (cyclic nucleotide gated channel 5)
- CNGC6 (cyclic nucleotide-gated channel 6)
- DND1 (Cyclic nucleotide-regulated ion channel family protein)
- ERD4 (Early-responsive to dehydration stress protein (ERD4))
- HYP1 (hypothetical protein 1)
- KAT1 (1)
- KAT2 (potassium channel KAT1-like protein)
- KAT3 (potassium channel protein)
- KCO1 (Outward rectifying potassium channel protein)
- KT1
- KT2/3 (potassium transport 2/3)
- KT5 (K+ transporter 5)
- RXW8 (GDSL-like lipase/acylhydrolase superfamily protein)
- SPIK (Shaker pollen inward K+ channel)

Identifier: GO:0015276
Parent terms: is a monoatomic ion channel activity; is a ligand-gated channel activity
Child terms with annotated genes: intracellularly ligand-gated monoatomic ion channel activity (3); extracellular ligand-gated monoatomic ion channel activity (1); cyclic nucleotide-activated monoatomic ion channel activity (3); ligand-gated monoatomic cation channel activity (29)
